licheninase activity
Aspergillus nidulans FGSC A4, Gene Ontology annotations

Catalysis of the hydrolysis of (1->4)-beta-D-glucosidic linkages in beta-D-glucans containing (1->3) and (1->4) bonds.

Identifier: GO:0042972
Synonyms: 1,3-1,4-beta-D-glucan 4-glucanohydrolase activity; 1,3-1,4-beta-glucan 4-glucanohydrolase activity; lichenase activity
Parent terms: is a hydrolase activity, hydrolyzing O-glycosyl compounds
Aspect: molecular function
Evidence codes: IDA direct assay

Genes annotated directly (1):
- xgeA (putative endoglucanase): enables, IDA PMID:16844780
